Organism: Homo sapiens
Source: Enrichr library Jensen DISEASES
Set type: genes associated with a disease
Resource: http://diseases.jensenlab.org/

Genes (21):
- CDH19 (cadherin 19)
- FGF8 (fibroblast growth factor 8)
- FGFR1 (fibroblast growth factor receptor 1)
- RAB2A (RAB2A, member RAS oncogene family)
- BAZ1A (bromodomain adjacent to zinc finger domain 1A)
- DHX29 (DExH-box helicase 29)
- CHD7 (chromodomain helicase DNA binding protein 7)
- CLVS1 (clavesin 1)
- OTX2 (orthodenticle homeobox 2)
- SMARCA1 (SNF2 related chromatin remodeling ATPase 1)
- ANOS1 (anosmin 1)
- ZNF385B (zinc finger protein 385B)
- PROK2 (prokineticin 2)
- MOCS3 (molybdenum cofactor synthesis 3)
- ACTL6A (actin like 6A)
- BCAS4 (breast carcinoma amplified sequence 4)
- FAM124B (family with sequence similarity 124 member B)
- CHD8 (chromodomain helicase DNA binding protein 8)
- MESP1 (mesoderm posterior bHLH transcription factor 1)
- GBX2 (gastrulation brain homeobox 2)
- PROKR2 (prokineticin receptor 2)

Gene list: CHARGE syndrome
